Organism: Homo sapiens
Source: DoRothEA, low-confidence levels D and E
Confidence scale: A (highest, curated) to E (lowest, predicted from motifs or co-expression)

Confidence E, positive mode of regulation (741):
BBS9, CBY1, RTN4R, ENY2, FMC1, HSPA14, RUFY1, GYG2, SOX12, THTPA, CAMK2G, CHLSN, THAP11, SLC20A1, ZC3HC1, PDE6D, SMIM29, AMZ2, DBP, MRPS6, ADCK5, TMEM165, TAB1, EHD2, ZFHX2,
COPS7A, DNAL4, TIMM13, CPEB1, PLPP7, PRELID3A, GSTM4, MKS1, POP5, FRS3, IDH1, ADCK1, TNFSF12, POLR3K, THYN1, PARP3, NUDT7, DCTN3, MVK, PIGQ, TMEM42, TMEM60, NSMCE1, CCDC61, PPP1R3G,
RBM3, HDAC11, MEA1, NMNAT1, SERP2, FAABTP, ATRAID, CRY1, CERCAM, ATP6V0A2, FOXRED2, COA6, CHST12, SELENOI, LAMTOR2, DYNC2I2, ANKRD39, RRAS, DTYMK, RIPPLY2, SLC27A1, DYRK1B, NDUFB2, GPER1, VPS72,
NUDT9, ZNF775, KLC4, LDAH, ZNF771, SUFU, MAP7D1, MPI, ZNF575, DDAH2, CYB5R5, TM7SF3, B4GALT7, POMGNT1, TK2, PIP5K1A, CEP250, CC2D2A, RNF187, RAB3A, CDK2AP2, RAB21, OST4, RBFA, HSPA1L,
FARS2, TRAPPC1, CHST10, ARAP1, ESD, CACYBP, METTL5, MAP6, TMEM250, CCDC159, SANBR, FLYWCH2, ARL2, SPRYD3, SAC3D1, HMGCL, GHDC, ATP13A3, PXMP4, RTL8A, AKAP3, LRRC45, OCEL1, EOLA2, STYXL1,
KCTD2, ZBTB12, NDUFB7, UNC119, UAP1L1, ANAPC16, VPS26B, TTC1, MMACHC, SIRT4, TRIM69, DNAJC2, ELMO2, AGBL5, ST3GAL2, RITA1, TARBP2, PCYT2, PPFIBP2, GALK1, PIAS4, HPCAL1, XYLT2, AFG1L, PLA2G15,
SCRN3, CEP89, DNAAF8, ISCA2, KIAA2013, OMA1, TMEM101, TSHZ1, RNH1, MCUR1, ZNF219, ADAMTS13, JOSD2, HAUS4, TIMMDC1, CHRNB1, MAP2K5, ZNF524, KBTBD3, SPR, SPACA9, MRPL43, ATP6V1E2, SLC25A11, RENBP,
DIAPH1, FNTB, PNPLA6, TRAPPC2L, SLC7A2, GRN, CD320, NDN, OPRL1, SAMD1, AAAS, MGST2, VPS50, SLC25A1, SIRT5, TECR, COPS6, COQ3, NSL1, TMEM39B, MTHFSD, C21orf58, MAP2K2, NLRX1, COG4,
ATPSCKMT, SUGP1, GAL3ST1, NT5M, ZSWIM9, DYNLL1, RFXANK, SMIM7, SCCPDH, PPCDC, TMCC2, AMDHD2, PBX3, TBC1D8, MCRIP1, NCDN, NAA25, STMN1, CHCHD6, MEGF8, C2orf81, MAD1L1, CHADL, EIPR1, NFS1,
EVI5L, MVB12B, TPPP3, TRAF2, PPM1H, NUP98, LSM2, RABGGTB, FDXR, TRMT1L, LGALS3BP, RTKN, BOLA1, CPLANE2, CCDC127, GAMT, BOK, BCL7C, C1orf50, WDR18, MAMSTR, LGALS1, CCDC106, BBC3, CSTB,
PDZD11, EEPD1, POMGNT2, ZNFX1, RAB40C, FAM91A1, NUP153, C3orf18, FBXO6, XKR8, RECQL4, ZNF835, KLHDC3, ATG4C, C11orf68, ZNF691, GPR137, RCCD1, VKORC1, PIGP, GNPDA1, ACYP1, GM2A, CALM3, GLMP,
EMC10, C1orf56, C10orf143, CTSD, COQ9, CLN3, GAS2L1, SUSD6, ACOT8, GDPGP1, CDK5, PLOD1, BORCS6, HSPBP1, NDUFB1, TBCB, CINP, TMEM139, LSM10, MIR1915HG, ENDOU, MMAB, DGCR6L, SLC7A4, TMEM187,
VAC14, POLR2I, MED18, ORAI3, KLHL35, ACOT13, AARS2, RNF208, LRRC20, DHRS4, NDUFS7, TMEM256, GRHPR, ZNF213, MESP1, STX8, PACS2, RPS19BP1, STX10, SMARCAL1, MRPS33, AGPAT1, GAL3ST4, METAP1D, YIPF3,
FAM161B, SPHK2, COMT, ZMAT5, ZNF517, NFYC, NME4, NDUFA8, TC2N, L3MBTL2, BANF1, SHKBP1, ACAD10, DGLUCY, HDHD5, ANKRD13B, BSCL2, PEDS1, HOMER3, AIP, VIPAS39, B4GAT1, CEP19, VDAC3, ABCB8,
TRIM50, NUDT2, SNRNP25, PSPH, PSME4, PPP1R7, PPP1R16A, RCOR2, TMEM218, NAP1L4, ZNF800, FAM178B, ABHD3, SNUPN, AVEN, HMBS, HDDC3, FAHD1, BLVRB, ADI1, APEH, ABHD8, COMMD1, TSTD3P, FBXO27,
SDC4, ZNF341, NDRG3, ABHD6, LYSET, RCBTB2, EDEM1, UNC45A, CROT, TRPT1, FN3K, CCDC102A, ATPAF1, STOML1, CYP39A1, NUDT14, BRD3OS, SHARPIN, TMEM223, TCTA, PMVK, CLINT1, STPG1, PHPT1, HCFC1R1,
KPTN, TMEM161A, CLIP2, SMUG1, COA3, NOL3, CZIB, SDHAF4, LSM4, STUB1, PWWP2B, MEX3B, ERVK3-1, AKIP1, SLC26A6, TMEM25, ATPAF2, ITFG2, HTRA2, SERF2, ATOX1, FBXL22, ZSWIM7, MINDY1, LRRC61,
NDUFAF3, CMBL, MRPL17, KHK, ASB2, NDUFV3, GALE, RNASEH2A, ARFGAP3, REX1BD, TXN2, DOHH, METTL25B, CCDC92, UBL4A, LDLRAP1, CHD2, HPS1, ZC4H2, ZNF74, GLI4, PRMT2, CREB3, RSPH4A, SHISA4,
LRRC23, RARRES2, ELP6, PIP4K2B, LMAN2L, IPO13, COMMD8, NAGPA, IFTAP, MTLN, HNRNPA0, MAST3, QDPR, SFPQ, AKR1A1, PTPA, CAVIN3, CHD7, MSRB2, TMEM230, FAM234A, NAXE, RPUSD3, TBC1D17, DDT,
NPRL2, RCC1L, SH3BP5L, CDIP1, PIGV, SLC38A10, MON1A, ECSIT, ZDHHC4, ZNF768, SEMA4F, ST3GAL4, NABP2, TAF12, TWF2, TMEM254, UBAC1, RNF5, CLPP, PAOX, RWDD2B, HS1BP3, BRWD3, TBC1D19, MAPK8IP1,
ATP5MC2, SCML1, SNRPA1, ALAD, ABCD1, ABHD14A, AKAP13, CFAP45, COMMD9, CYB561A3, SLC36A4, ENTREP3, NTHL1, FZD2, ARHGEF37, OGG1, DHX15, CHID1, EXD2, GNPTG, TMEM14C, SIX5, GYS1, KLHDC8B, PARP10,
PNPLA4, LRSAM1, DMAC1, MOCS2, SNX27, CPTP, SLC30A7, MPND, HSD11B1L, FIS1, PUF60, PLD3, MRPL57, NELFB, UQCC3, HIGD2A, YIF1B, ANO8, ANKRD13C-DT, FUZ, CFAP20, AP2M1, TMEM9, SNAPC2, COA8,
UROD, MRPL11, CTSZ, TCAIM, TBC1D22A, NUCB1, EHD1, KLHL22, FAM149B1, PCYOX1, OSGEPL1, RNF167, TAF6, HIKESHI, DDX21, SVBP, USE1, COPRS, TMEM141, POLR3GL, VCF2, ADAP1, BAZ1A, PLEKHJ1, DNAJB2,
PPP2R5D, KDM7A, STX7, RXRA, PHLDA3, ZFTRAF1, CTF1, ECHS1, GALT, DNAJC30, PDE4DIP, NME5, NIT1, TEX264, MRPL34, DHTKD1, RPP25L, CELSR2, WASHC3, NFIX, MXD4, TMEM169, GIPC1, MRPL51, KCTD21,
UBL7, ETV6, TRADD, DNPH1, ANKS1A, ATP6V1D, PFKFB4, SNAPIN, GALM, AKR7A2, ZNF319, SIRT2, NDUFAF8, MRPL27, USF2, ZNF432, RAD51C, GTF2H5, DET1, MCOLN1, IRF4, MTIF3, DOLPP1, PREB, ZFYVE19,
RTN2, CBR1, ADPRS, FANCE, COQ5, TPGS2, ISOC2, PLOD3, LARP4B, MYPOP, CNPY4, XTBD1, HIBADH, HIRIP3, MED11, TYSND1, CCDC167, PRDX2, UBE2D4, CETN2, NPRL3, PCBD1, ERCC2, MPV17, ARMCX6,
PSMD4, WDR43, DNASE2, LLGL1, CDPF1, HGH1, EHMT2, RBM44, MOB3A, BABAM1, TMEM203, RPP25, ABCA2, ATP5ME, B4GALT1, TARS2, RMND1, PIN4, DMAC2, NFU1, CCDC51, GATB, LRFN3, ZFP64, ENTPD4,
PRADC1, SMIM20, CEP131, SMC5, UQCC2, HSPB1, ACAA1, PIERCE2, PPP2R5B, PPOX, VEGFB, TTLL1, CCDC22, FAM50B, SMIM30, MLST8, COPZ2, TBC1D13, ANO10, NEU1, CNPY3, ZDHHC12, EXOSC5, IFT46, CETN3,
SMIM10L1, KRT10-AS1, ZNF781, TADA3, PIN1, TDRKH, MRPL18, THEM6, DHX36, CCDC28B, EEF1AKMT1, UQCR11, CCM2, PLD6, ZNF362, MRPL48, DEMA1, LHPP, LAGE3, THAP3, TMEM205, AP5S1, FAM117A, NUDT16L1, KIF3C,
TBC1D9B, DUSP19, ANAPC11, TMEM107, CUEDC2, TSR3, UQCR10, TBK1, ZUP1, C22orf46P, SLC46A1, RINL, EOGT, PTCD2, SWI5, PELI3

Transcription factor: THAP8 (THAP domain containing 8)
